# U3 snoRNA binding (GO:0034511)

Organism: Homo sapiens
Source: miEAA, GO Annotations indirect mature

microRNAs (198):
hsa-miR-1-3p, hsa-miR-100-5p, hsa-miR-101-5p, hsa-miR-103a-3p, hsa-miR-106a-5p, hsa-miR-106b-5p, hsa-miR-1207-5p, hsa-miR-1208, hsa-miR-122-5p, hsa-miR-1226-3p, hsa-miR-1234-3p, hsa-miR-124-3p, hsa-miR-1249-5p, hsa-miR-1268a, hsa-miR-1268b, hsa-miR-1296-5p, hsa-miR-1324, hsa-miR-142-5p, hsa-miR-143-5p, hsa-miR-149-3p, hsa-miR-150-5p, hsa-miR-151a-3p, hsa-miR-15b-5p, hsa-miR-16-5p, hsa-miR-17-5p,
hsa-miR-181b-2-3p, hsa-miR-181b-3p, hsa-miR-183-5p, hsa-miR-186-3p, hsa-miR-186-5p, hsa-miR-18a-5p, hsa-miR-18b-5p, hsa-miR-1915-3p, hsa-miR-193b-3p, hsa-miR-194-3p, hsa-miR-196a-5p, hsa-miR-197-3p, hsa-miR-1972, hsa-miR-203a-3p, hsa-miR-20a-5p, hsa-miR-20b-5p, hsa-miR-2115-3p, hsa-miR-218-2-3p, hsa-miR-218-5p, hsa-miR-219a-5p, hsa-miR-219b-5p, hsa-miR-23b-3p, hsa-miR-2467-3p, hsa-miR-2467-5p, hsa-miR-2681-3p,
hsa-miR-26b-5p, hsa-miR-27b-3p, hsa-miR-29b-1-5p, hsa-miR-302a-3p, hsa-miR-302b-3p, hsa-miR-302c-3p, hsa-miR-302d-3p, hsa-miR-302e, hsa-miR-30a-5p, hsa-miR-31-5p, hsa-miR-3135b, hsa-miR-3145-3p, hsa-miR-3150a-5p, hsa-miR-3150b-5p, hsa-miR-3165, hsa-miR-3171, hsa-miR-3179, hsa-miR-3188, hsa-miR-32-3p, hsa-miR-3202, hsa-miR-331-3p, hsa-miR-335-3p, hsa-miR-335-5p, hsa-miR-340-5p, hsa-miR-34a-5p,
hsa-miR-3605-5p, hsa-miR-3609, hsa-miR-361-5p, hsa-miR-3652, hsa-miR-3668, hsa-miR-372-3p, hsa-miR-373-3p, hsa-miR-3907, hsa-miR-3927-5p, hsa-miR-3934-3p, hsa-miR-3973, hsa-miR-3975, hsa-miR-412-3p, hsa-miR-421, hsa-miR-4316, hsa-miR-4420, hsa-miR-4430, hsa-miR-4445-5p, hsa-miR-4466, hsa-miR-4476, hsa-miR-4510, hsa-miR-4525, hsa-miR-4528, hsa-miR-4635, hsa-miR-4699-5p,
hsa-miR-4709-3p, hsa-miR-4710, hsa-miR-4716-3p, hsa-miR-4722-3p, hsa-miR-4726-3p, hsa-miR-4727-5p, hsa-miR-4728-5p, hsa-miR-4733-3p, hsa-miR-4735-3p, hsa-miR-4736, hsa-miR-4755-3p, hsa-miR-4763-3p, hsa-miR-4769-3p, hsa-miR-4782-3p, hsa-miR-4793-5p, hsa-miR-4796-3p, hsa-miR-484, hsa-miR-485-5p, hsa-miR-496, hsa-miR-5004-3p, hsa-miR-5006-5p, hsa-miR-5010-5p, hsa-miR-504-3p, hsa-miR-505-3p, hsa-miR-508-3p,
hsa-miR-5093, hsa-miR-511-3p, hsa-miR-519d-3p, hsa-miR-520a-3p, hsa-miR-520b-3p, hsa-miR-520c-3p, hsa-miR-520d-3p, hsa-miR-520e-3p, hsa-miR-520f-3p, hsa-miR-526b-3p, hsa-miR-526b-5p, hsa-miR-548ah-5p, hsa-miR-548av-5p, hsa-miR-548k, hsa-miR-549a-3p, hsa-miR-5588-3p, hsa-miR-5590-3p, hsa-miR-5693, hsa-miR-5698, hsa-miR-576-3p, hsa-miR-584-5p, hsa-miR-585-3p, hsa-miR-6124, hsa-miR-6127, hsa-miR-6129,
hsa-miR-6130, hsa-miR-6132, hsa-miR-6133, hsa-miR-623, hsa-miR-636, hsa-miR-6499-3p, hsa-miR-6507-3p, hsa-miR-653-3p, hsa-miR-6727-3p, hsa-miR-6747-3p, hsa-miR-675-5p, hsa-miR-6752-3p, hsa-miR-6754-3p, hsa-miR-6760-3p, hsa-miR-6764-5p, hsa-miR-6766-3p, hsa-miR-6773-3p, hsa-miR-6778-3p, hsa-miR-6785-5p, hsa-miR-6794-5p, hsa-miR-6797-5p, hsa-miR-6801-3p, hsa-miR-6810-3p, hsa-miR-6817-5p, hsa-miR-6836-5p,
hsa-miR-6837-3p, hsa-miR-6840-3p, hsa-miR-6847-5p, hsa-miR-6873-5p, hsa-miR-6876-5p, hsa-miR-6880-5p, hsa-miR-6883-5p, hsa-miR-6884-5p, hsa-miR-7-5p, hsa-miR-7107-5p, hsa-miR-7150, hsa-miR-744-5p, hsa-miR-758-5p, hsa-miR-766-5p, hsa-miR-7977, hsa-miR-8054, hsa-miR-8071, hsa-miR-890, hsa-miR-92a-2-5p, hsa-miR-92a-3p, hsa-miR-93-5p, hsa-miR-96-3p, hsa-miR-98-5p
